Organism: Mus musculus
Source: Mouse Genome Informatics, Mammalian Phenotype annotations of single-gene genotypes

Genes whose perturbation gives this phenotype (478):
- Tacc3: Tacc3<tm1Tno>/Tacc3<tm1Tno> PMID:17359303
- Mocs2: Mocs2<tm1b(EUCOMM)Wtsi>/Mocs2<+>
- Wnt5a (WNT family member 5A): Wnt5a<tm1Amc>/Wnt5a<tm1Amc> PMID:10021340
- Gys1: Gys1<em1(IMPC)Bay>/Gys1<+>
- Cftr: Cftr<em3Cwr>/Cftr<em3Cwr> PMID:29924856
- Rack1: Rack1<tm1Sbif>/Rack1<+> PMID:23212600
- Opa3: Opa3<m1Votr>/Opa3<m1Votr> PMID:22869679
- Septin5: Septin5<tm1b(EUCOMM)Hmgu>/Septin5<+>
- Bscl2: Bscl2<tm1b(EUCOMM)Hmgu>/Bscl2<tm1b(EUCOMM)Hmgu>
- Pcnt: Pcnt<em1(IMPC)Mbp>/Pcnt<+>
- Trappc2 (trafficking protein particle complex 2): Trappc2<tm1.1(KOMP)Vlcg>/Trappc2<tm1.1(KOMP)Vlcg>
- Hand1: Hand1<tm2.1Jcc>/Hand1<tm2.1Jcc> PMID:23911935
- Colec10: Colec10<em2(IMPC)Tcp>/Colec10<em2(IMPC)Tcp>
- Tmem178b: Tmem178b<tm1a(KOMP)Wtsi>/Tmem178b<tm1a(KOMP)Wtsi>
- Chsy3: Chsy3<em2(IMPC)Mbp>/Chsy3<em2(IMPC)Mbp>
- Bcar3 (breast cancer anti-estrogen resistance 3): Bcar3<em1(IMPC)Mbp>/Bcar3<em1(IMPC)Mbp>
- Cdyl2 (chromodomain protein, Y chromosome-like 2): Cdyl2<em1(IMPC)Tcp>/Cdyl2<em1(IMPC)Tcp>
- Amotl2: Amotl2<em1(IMPC)Mbp>/Amotl2<em1(IMPC)Mbp>
- Zfp202: Zfp202<tm1(NCOM)Cmhd>/Zfp202<tm1(NCOM)Cmhd>
- Clcn1: Clcn1<em1(IMPC)Mbp>/Clcn1<em1(IMPC)Mbp>
- Crtc3: Crtc3<tm1b(KOMP)Wtsi>/Crtc3<+>
- Cd300c: Cd300c<em1(IMPC)Wtsi>/Cd300c<em1(IMPC)Wtsi>
- Tbx6: Tbx6<rv>/Tbx6<rv> PMID:4073528
- Ghr: Ghr<tm1Jjk>/Ghr<tm1Jjk> PMID:10631109; Ghr<tm1Jjk>/Ghr<+> PMID:9371826
- mt-Tk: mt-Tk<m1> PMID:24510903
- Grb2: Grb2<tm2Paw>/Grb2<tm2Paw> PMID:11369229
- Deup1: Deup1<tm1.1(KOMP)Vlcg>/Deup1<tm1.1(KOMP)Vlcg>
- Pofut1: Pofut1<cax>/Pofut1<cax> PMID:19161597
- Id4: Id4<tm1Fsky>/Id4<tm1Fsky> PMID:20628571
- Igf2bp1: Igf2bp1<Gt(OST33739)Lex>/Igf2bp1<Gt(OST33739)Lex> PMID:15121863
- Rps6ka3 (ribosomal protein S6 kinase A3): Rps6ka3<tm1Ljg>/Y PMID:11113183
- Snd1: Snd1<em1(IMPC)Tcp>/Snd1<+>
- Chd2: Chd2<tm1b(EUCOMM)Hmgu>/Chd2<tm1b(EUCOMM)Hmgu>
- Apoe (apolipoprotein E): Apoe<tm1Unc>/Apoe<tm1Unc> PMID:18344414
- Mfsd2a: Mfsd2a<tm1Dls>/Mfsd2a<tm1Dls> PMID:23209793
- Traf6: Traf6<tm1Mak>/Traf6<tm1Mak> PMID:10215628
- Hps6: Hps6<em1(IMPC)Tcp>/Hps6<em1(IMPC)Tcp>
- Twsg1: Twsg1<tm1Dgen>/Twsg1<tm1Dgen>
- Greb1: Greb1<tm1b(KOMP)Wtsi>/Greb1<tm1b(KOMP)Wtsi>
- Adgrg5: Adgrg5<tm1b(EUCOMM)Wtsi>/Adgrg5<tm1b(EUCOMM)Wtsi>
- Hcn2: Hcn2<ap>/Hcn2<ap> PMID:19150498
- Dgat2: Dgat2<tm1Far>/Dgat2<tm1Far> PMID:14668353
- Miga2: Miga2<tm1a(KOMP)Wtsi>/Miga2<tm1a(KOMP)Wtsi>
- Degs1: Degs1<Gt(OST368559)Lex>/Degs1<Gt(OST368559)Lex> PMID:17339025
- am: am/am PMID:670324
- Cpe: Cpe<tm1b(EUCOMM)Hmgu>/Cpe<tm1b(EUCOMM)Hmgu>
- Cbfa2t2: Cbfa2t2<tm1Swh>/Cbfa2t2<tm1Swh> PMID:16227606
- Cpap: Cpap<tm1a(EUCOMM)Wtsi>/Cpap<tm1a(EUCOMM)Wtsi> PMID:23166506; Cpap<tm1a(EUCOMM)Wtsi>/Cpap<tm1a(EUCOMM)Wtsi>
- Tbx18: Tbx18<tm1Sev>/Tbx18<tm1.1Sev> PMID:22992803; Tbx18<tm1.1Mwmy>/Tbx18<tm1.1Mwmy> PMID:24016759
- Phip: Phip<em1(IMPC)Wtsi>/Phip<+>
- Ghrh: Ghrh<tm1Salv>/Ghrh<tm1Salv> PMID:15155578; Ghrh<tm1b(EUCOMM)Wtsi>/Ghrh<tm1b(EUCOMM)Wtsi>
- Kmt2d: Kmt2d<Gt(RRT024)Byg>/Kmt2d<+> PMID:33431871
- Abhd5: Abhd5<tm1.1Rze>/Abhd5<tm1.1Rze> PMID:20023287
- Cyp2c38: Cyp2c38<em1(IMPC)Bay>/Cyp2c38<+>
- Tshr: Tshr<hyt>/Tshr<hyt> PMID:11530227
- Serinc1: Serinc1<Gt(OST454985)Lex>/Serinc1<Gt(OST454985)Lex>
- Adam17: Adam17<tm1Imx>/Adam17<tm1Imx> PMID:20976179
- Abhd8: Abhd8<tm1b(EUCOMM)Wtsi>/Abhd8<tm1b(EUCOMM)Wtsi>
- Hspg2: Hspg2<tm1Ref>/Hspg2<tm1Ref> PMID:12814946; Hspg2<tm1Rdgr>/Hspg2<tm1Rdgr> PMID:17213231; Hspg2<tm1.1Soni>/Hspg2<tm1.1Soni> PMID:18647752
- Rab6b: Rab6b<Gt(OST68543)Lex>/Rab6b<Gt(OST68543)Lex>
- Dse (dermatan sulfate epimerase): Dse<tm1Mmac>/Dse<tm1Mmac> PMID:19687302
- Nr2e1: Nr2e1<frc>/Nr2e1<frc> PMID:11997145
- Tmem106b: Tmem106b<tm2b(KOMP)Wtsi>/Tmem106b<tm2b(KOMP)Wtsi>
- Negr1: Negr1<m1H>/Negr1<m1H> PMID:22844493
- Cnot4: Cnot4<tm1b(EUCOMM)Wtsi>/Cnot4<+>
- Ltbp1: Ltbp1<tm1a(EUCOMM)Wtsi>/Ltbp1<tm1a(EUCOMM)Wtsi>
- Adamts10: Adamts10<em1Cbal>/Adamts10<em1Cbal> PMID:30060141; Adamts10<em1Jku>/Adamts10<em1Jku> PMID:34424262
- Rab24 (RAB24, member RAS oncogene family): Rab24<tm1.1(KOMP)Wtsi>/Rab24<tm1.1(KOMP)Wtsi>
- Kras: Kras<tm4.1Bbd>/Kras<tm4.1Bbd> PMID:25359213
- Cdh23: Cdh23<tm2b(EUCOMM)Wtsi>/Cdh23<tm2b(EUCOMM)Wtsi>
- Myc: Myc<em1(IMPC)Kmpc>/Myc<+>
- Mettl5: Mettl5<em1(IMPC)Hmgu>/Mettl5<em1(IMPC)Hmgu>
- Stim1: Stim1<tm3Ics>/Stim1<+> PMID:30576443
- Lrrc56: Lrrc56<em1(IMPC)Tcp>/Lrrc56<em1(IMPC)Tcp>
- Son: Son<em1.1Bcgen>/Son<+> PMID:38290089
- Adnp2: Adnp2<em3(IMPC)Tcp>/Adnp2<em3(IMPC)Tcp>
- Bmper: Bmper<tm1Ysas>/Bmper<tm1Ysas> PMID:17035289; Bmper<tm2Ysas>/Bmper<tm2Ysas> PMID:17035289
- Lrig1: Lrig1<tm1a(EUCOMM)Wtsi>/Lrig1<tm1a(EUCOMM)Wtsi>
- Wnt3a: Wnt3a<tm1Amc>/Wnt3a<tm1Amc> PMID:8299937
- Slc13a5: Slc13a5<tm1.2Helf>/Slc13a5<tm1.2Helf> PMID:21803289; Slc13a5<tm1.2Helf>/Slc13a5<+> PMID:21803289
- Msi2: Msi2<em1(IMPC)Mbp>/Msi2<em1(IMPC)Mbp>
- Zzef1 (zinc finger, ZZ-type with EF hand domain 1): Zzef1<tm2.1(KOMP)Vlcg>/Zzef1<tm2.1(KOMP)Vlcg>
- Bbx: Bbx<tm1a(EUCOMM)Wtsi>/Bbx<tm1a(EUCOMM)Wtsi>; Bbx<tm1a(EUCOMM)Wtsi>/Bbx<tm1a(EUCOMM)Wtsi> PMID:24652767
- Slc25a21: Slc25a21<tm1a(KOMP)Wtsi>/Slc25a21<tm1a(KOMP)Wtsi>
- Stk36: Stk36<tm1Lex>/Stk36<tm1Lex> PMID:21746835
- Tsn: Tsn<Gt(OST63223)Lex>/Tsn<Gt(OST63223)Lex> PMID:12944470
- Col24a1: Col24a1<tm1b(EUCOMM)Wtsi>/Col24a1<tm1b(EUCOMM)Wtsi>
- Ndc1: Ndc1<sks>/Ndc1<sks> PMID:3220432
- Fosb: Fosb<tm1b(KOMP)Wtsi>/Fosb<tm1b(KOMP)Wtsi>
- Zfp174: Zfp174<em1(IMPC)J>/Zfp174<em1(IMPC)J>
- Il17rc: Il17rc<em1(IMPC)Mbp>/Il17rc<em1(IMPC)Mbp>
- Surf1: Surf1<tm1Zev>/Surf1<tm1Zev> PMID:12566387
- Tex2: Tex2<tm1.1(KOMP)Vlcg>/Tex2<tm1.1(KOMP)Vlcg>
- Slc20a2: Slc20a2<tm1a(EUCOMM)Wtsi>/Slc20a2<tm1a(EUCOMM)Wtsi>
- Samd4: Samd4<m1Btlr>/Samd4<m1Btlr> PMID:24799716
- Golga2: Golga2<tm1(KOMP)Vlcg>/Golga2<tm1(KOMP)Vlcg> PMID:29128360
- Dpp3: Dpp3<tm1d(EUCOMM)Hmgu>/Dpp3<tm1d(EUCOMM)Hmgu> PMID:31295380
- Snord116: Snord116<tm1.1Uta>/Snord116<+>
- Aldh1a2: Aldh1a2<tm1Gdu>/Aldh1a2<tm1Gdu> PMID:11959834
- Recql4: Recql4<tm1.1(KOMP)Vlcg>/Recql4<+>
- Fancl: Fancl<tm1b(EUCOMM)Hmgu>/Fancl<tm1b(EUCOMM)Hmgu>
- Mir92-1: Mir92-1<tm1.1Sdim>/Mir92-1<tm1.1Sdim> PMID:24979655
- Auts2: Auts2<em1(IMPC)Wtsi>/Auts2<+>
- Pdxdc1: Pdxdc1<em1(IMPC)Tcp>/Pdxdc1<em1(IMPC)Tcp>
- Szt1: Szt1/Szt1<+> PMID:12700166
- Snx10: Snx10<em1Ael>/Snx10<em1Ael> PMID:32278070; Snx10<em2Ael>/Snx10<em2Ael> PMID:32278070
- Csgalnact1: Csgalnact1<tm1.1Migar>/Csgalnact1<tm1.1Migar> PMID:20812917
- Cnot3: Cnot3<tm1.1Tya>/Cnot3<+> PMID:21897366
- Fzd9: Fzd9<tm1Lex>/Fzd9<tm1Lex>
- Hes7: Hes7<tm1Kag>/Hes7<tm1Kag> PMID:11641270; Hes7<tm1.1Ybes>/Hes7<tm1.1Ybes> PMID:25248974; Hes7<tm2.1Ybes>/Hes7<tm2.1Ybes> PMID:25248974; 1 more
- Lmod3: Lmod3<em1(IMPC)Mbp>/Lmod3<em1(IMPC)Mbp>
- Col9a3: Col9a3<em1(IMPC)Tcp>/Col9a3<em1(IMPC)Tcp>
- Pcif1: Pcif1<em1(IMPC)Bay>/Pcif1<em1(IMPC)Bay>
- Nkx3-2: Nkx3-2<tm1Tno>/Nkx3-2<tm1Tno> PMID:10886375
- Insig1: Insig1<tm1.1Aztc>/Insig1<tm1.1Aztc> PMID:23919961
- Vps13b: Vps13b<em1(IMPC)Tcp>/Vps13b<em1(IMPC)Tcp>
- Timm50: Timm50<tm1b(EUCOMM)Wtsi>/Timm50<+>
- Aqp7: Aqp7<tm1Ask>/Aqp7<tm1Ask> PMID:15746100
- Sppl3 (signal peptide peptidase 3): Sppl3<Gt(OST279815)Lex>/Sppl3<Gt(OST279815)Lex> PMID:20562862
- Csmd3: Csmd3<em1Yawa>/Csmd3<em1Yawa> PMID:35245678
- Tmem138: Tmem138<tm1b(EUCOMM)Wtsi>/Tmem138<tm1b(EUCOMM)Wtsi>
- Cldn12: Cldn12<tm1.1(KOMP)Vlcg>/Cldn12<tm1.1(KOMP)Vlcg> PMID:31511021
- Mreg: Mreg<tm1b(EUCOMM)Hmgu>/Mreg<tm1b(EUCOMM)Hmgu>
- Zbtb20: Zbtb20<tm1Stoy>/Zbtb20<tm1Stoy> PMID:22689450
- Tpd52l2: Tpd52l2<tm1a(KOMP)Wtsi>/Tpd52l2<tm1a(KOMP)Wtsi> PMID:24652767
- Tnrc6b: Tnrc6b<em1(IMPC)Bay>/Tnrc6b<em1(IMPC)Bay>
- Gnl1: Gnl1<em1(IMPC)Tcp>/Gnl1<em1(IMPC)Tcp>
- Fam20c (FAM20C, golgi associated secretory pathway kinase): Fam20c<tm1Lex>/Fam20c<tm1Lex> PMID:22732358
- Hectd3 (HECT domain E3 ubiquitin protein ligase 3): Hectd3<tm1(NCOM)Cmhd>/Hectd3<tm1(NCOM)Cmhd>
- Itpr3: Itpr3<em1(IMPC)Mbp>/Itpr3<em1(IMPC)Mbp>
- Kat14: Kat14<tm1a(KOMP)Wtsi>/Kat14<tm1a(KOMP)Wtsi>; Kat14<tm1a(KOMP)Wtsi>/Kat14<tm1a(KOMP)Wtsi> PMID:24652767
- Il6st: Il6st<tm1Ard>/Il6st<tm1Ard> PMID:11457894
- Rasal3: Rasal3<tm1b(EUCOMM)Hmgu>/Rasal3<tm1b(EUCOMM)Hmgu>
- Fjx1: Fjx1<tm1.1(KOMP)Vlcg>/Fjx1<tm1.1(KOMP)Vlcg>
- Col1a1: Col1a1<Aga2>/Col1a1<+> PMID:18248096
- Ankrd11: Ankrd11<Yod>/Ankrd11<+> PMID:17986521; Ankrd11<tm1b(EUCOMM)Wtsi>/Ankrd11<+>
- Elp1: Elp1<tm1.2Id>/Elp1<tm1.2Id> PMID:22922231; Elp1<tm1.1Id>/Elp1<tm1.2Id> PMID:22922231
- Clec5a: Clec5a<em1(IMPC)Mbp>/Clec5a<em1(IMPC)Mbp>
- Tmem119: Tmem119<tm1Tfur>/Tmem119<tm1Tfur> PMID:22416756
- Ass1: Ass1<fold>/Ass1<fold> PMID:20724589; Ass1<bar>/Ass1<bar> PMID:20724589; Ass1<bar>/Ass1<fold> PMID:20724589
- Slc35d1: Slc35d1<tm1Hko>/Slc35d1<tm1Hko> PMID:17952091
- Sox21: Sox21<em1(IMPC)Mbp>/Sox21<em1(IMPC)Mbp>
- Phex: Phex<Hyp>/Y PMID:16449303; Phex<Pug>/Y PMID:17710565; Phex<m1Jrt>/Phex<+> PMID:22573557
- Zbtb16: Zbtb16<em1(IMPC)Mbp>/Zbtb16<em1(IMPC)Mbp>
- Hook3: Hook3<tm1b(NCOM)Mfgc>/Hook3<tm1b(NCOM)Mfgc>
- Drd2: Drd2<tm1Low>/Drd2<tm1Low> PMID:11897683
- Spag17: Spag17<tm1b(KOMP)Wtsi>/Spag17<tm1b(KOMP)Wtsi>
- Dph6: Dph6<tm1a(KOMP)Wtsi>/Dph6<tm1a(KOMP)Wtsi>
- Chd7 (chromodomain helicase DNA binding protein 7): Chd7<Whi>/Chd7<+> PMID:36232804; Chd7<tm2a(EUCOMM)Wtsi>/Chd7<+>; Chd7<tm2a(EUCOMM)Wtsi>/Chd7<+> PMID:36232804
- Ptpn11: Ptpn11<tm1Bgn>/Ptpn11<+> PMID:15273746; Ptpn11<tm7Bgn>/Ptpn11<tm7Bgn> PMID:19251646; Ptpn11<tm7Bgn>/Ptpn11<+> PMID:19251646; 1 more
- Pcdhb13: Pcdhb13<em1(IMPC)Tcp>/Pcdhb13<em1(IMPC)Tcp>
- Smoc2: Smoc2<tm1.1(KOMP)Vlcg>/Smoc2<tm1.1(KOMP)Vlcg>
- Fto: Fto<tm1Urt>/Fto<tm1Urt> PMID:19234441; Fto<tm1.3Pzg>/Fto<tm1.3Pzg> PMID:21103374; Fto<tm1.2Pzg>/Fto<tm1.2Pzg> PMID:21103374
- Trappc2l (trafficking protein particle complex 2L): Trappc2l<em1(IMPC)Mbp>/Trappc2l<em1(IMPC)Mbp>
- Eya3: Eya3<Gt(W096D02)Wrst>/Eya3<Gt(W096D02)Wrst> PMID:19102749
- Evc2: Evc2<tm1.1Mis>/Evc2<tm1.1Mis> PMID:26219237; Evc2<em1(IMPC)Mbp>/Evc2<em1(IMPC)Mbp>
- Ube3b: Ube3b<tm1a(EUCOMM)Hmgu>/Ube3b<tm1a(EUCOMM)Hmgu> PMID:30808755
- Inppl1: Inppl1<tm1Glas>/Inppl1<tm1Glas> PMID:15654325
- Cldn7: Cldn7<tm1Yche>/Cldn7<tm1Yche> PMID:19759267
- Acsl3: Acsl3<Gt(OST148301)Lex>/Acsl3<Gt(OST148301)Lex>
- Trp53inp2: Trp53inp2<em1(IMPC)Mbp>/Trp53inp2<em1(IMPC)Mbp>
- Usp42: Usp42<tm2a(EUCOMM)Wtsi>/Usp42<tm2a(EUCOMM)Wtsi>
- Axin1: Axin1<tm3Cos>/Axin1<tm3Cos> PMID:19204372
- Tlcd3b: Tlcd3b<em1(IMPC)Bay>/Tlcd3b<em1(IMPC)Bay>
- Ryr1: Ryr1<m1Bei>/Ryr1<m1Bei> PMID:11818962
- Lep: Lep<ob>/Lep<ob> PMID:14824537
- Btbd9: Btbd9<tm1b(EUCOMM)Wtsi>/Btbd9<tm1b(EUCOMM)Wtsi>
- Klhl12: Klhl12<em1(IMPC)Tcp>/Klhl12<em1(IMPC)Tcp>
- Adnp: Adnp<em1Goz>/Adnp<+> PMID:34865853
- Cstb: Cstb<tm1b(EUCOMM)Wtsi>/Cstb<tm1b(EUCOMM)Wtsi>
- Pxylp1: Pxylp1<tm1a(KOMP)Wtsi>/Pxylp1<tm1a(KOMP)Wtsi>
- Chst14: Chst14<tm1Lex>/Chst14<tm1Lex>
- Mmaa: Mmaa<em1(IMPC)J>/Mmaa<em1(IMPC)J>
- Sod2: Sod2<tm1Leb>/Sod2<tm1Leb> PMID:8790408
- Kdm5b: Kdm5b<em1(IMPC)Wtsi>/Kdm5b<em1(IMPC)Wtsi>
- Gigyf2: Gigyf2<Gt(XH076)Byg>/Gigyf2<Gt(XH076)Byg> PMID:19744960
- Minar2: Minar2<tm1b(KOMP)Wtsi>/Minar2<tm1b(KOMP)Wtsi>
- Epha3: Epha3<em1(IMPC)Mbp>/Epha3<em1(IMPC)Mbp>
- Tcf20: Tcf20<em1(IMPC)Wtsi>/Tcf20<em1(IMPC)Wtsi>
- Tmem184b: Tmem184b<tm1.1(KOMP)Vlcg>/Tmem184b<tm1.1(KOMP)Vlcg>
- Akap11: Akap11<tm1.2Jsco>/Akap11<tm1.2Jsco> PMID:27402760
- Nexmif: Nexmif<em1(IMPC)Tcp>/Y
- Pfkm: Pfkm<em1(IMPC)Mbp>/Pfkm<+>
- sb (stub): sb/sb
- Pappa2: Pappa2<tm1Lex>/Pappa2<tm1Lex> PMID:21586553
- Nacad: Nacad<tm1(KOMP)Wtsi>/Nacad<tm1(KOMP)Wtsi>
- Bmp2: Bmp2<tm1(KOMP)Vlcg>/Bmp2<+> PMID:29198724
- Pitx3: Pitx3<eyl>/Pitx3<eyl> PMID:20033184
- Dock7: Dock7<m>/Dock7<m> PMID:9688956
- Arrdc3: Arrdc3<Gt(CSE151)Byg>/Arrdc3<Gt(CSE151)Byg> PMID:21982743
- Dll1: Dll1<tm1Gos>/Dll1<tm2Gos> PMID:17194759
- Hes1: Hes1<tm1Fgu>/Hes1<tm1Fgu> PMID:10952889
- Selenop: Selenop<tm1Kohr>/Selenop<tm1Kohr> PMID:12521380
- Lfng: Lfng<tm1Seco>/Lfng<tm1Seco> PMID:18234727
- Pik3r1: Pik3r1<tm1.1Geno>/Pik3r1<+> PMID:26974159
- Mex3c: Mex3c<Gt(DD0642)Wtsi>/Mex3c<Gt(DD0642)Wtsi> PMID:22357625
- Epb41l4b: Epb41l4b<tm1b(EUCOMM)Hmgu>/Epb41l4b<tm1b(EUCOMM)Hmgu>
- Arpc1b: Arpc1b<tm1a(EUCOMM)Wtsi>/Arpc1b<tm1a(EUCOMM)Wtsi>
- Gpsm1: Gpsm1<tm2b(KOMP)Wtsi>/Gpsm1<tm2b(KOMP)Wtsi>
- Mmp2: Mmp2<em1(IMPC)Mbp>/Mmp2<em1(IMPC)Mbp>
- Phf2: Phf2<tm1.1Yima>/Phf2<tm1.1Yima> PMID:23274892
- Vti1a: Vti1a<tm1.1(KOMP)Vlcg>/Vti1a<tm1.1(KOMP)Vlcg>
- Clip2: Clip2<tm1.1Gal>/Clip2<tm1.1Gal> PMID:12195424
- Fhip1b (FHF complex subunit HOOK interacting protein 1B): Fhip1b<em1(IMPC)Tcp>/Fhip1b<em1(IMPC)Tcp>
- Arhgap10: Arhgap10<em1(IMPC)Tcp>/Arhgap10<em1(IMPC)Tcp>
- Smarcal1: Smarcal1<tm1.1Cfbo>/Smarcal1<tm1.1Cfbo> PMID:22378147
- Upb1: Upb1<tm1a(EUCOMM)Wtsi>/Upb1<tm1a(EUCOMM)Wtsi>
- Vps37a: Vps37a<em1(IMPC)Tcp>/Vps37a<+>
- Tyro3: sky/sky
- Glb1l3: Glb1l3<em1(IMPC)Bay>/Glb1l3<em1(IMPC)Bay>
- Ypel2: Ypel2<em1(IMPC)Tcp>/Ypel2<em1(IMPC)Tcp>
- Xpnpep1: Xpnpep1<Gt(S22-1B1)Sor>/Xpnpep1<Gt(S22-1B1)Sor> PMID:23131567
- Itgb1: Itgb1<tm2Son>/Itgb1<tm2Son> PMID:12620989
- Gnas: Gnas<tm1Lsw>/Gnas<+> PMID:10712433; Gnas<tm2Jop>/Gnas<+> PMID:22215617
- Aldob: Aldob<tm2b(EUCOMM)Wtsi>/Aldob<tm2b(EUCOMM)Wtsi>
- Eif4h: Eif4h<Gt(Ex279)Byg>/Eif4h<Gt(Ex279)Byg> PMID:22234171
- Cep19: Cep19<tm1b(EUCOMM)Hmgu>/Cep19<tm1b(EUCOMM)Hmgu>
- Iqsec3: Iqsec3<tm3b(KOMP)Wtsi>/Iqsec3<tm3b(KOMP)Wtsi>
- Hip1: Hip1<em1(IMPC)Hmgu>/Hip1<em1(IMPC)Hmgu>
- Bcorl1: Bcorl1<em1(IMPC)Tcp>/Y
- Dnajc10: Dnajc10<tm1Lex>/Dnajc10<tm1Lex>
- Kmt5b: Kmt5b<tm1a(KOMP)Wtsi>/Kmt5b<tm1a(KOMP)Wtsi>
- Plag1: Plag1<em1(IMPC)Hmgu>/Plag1<em1(IMPC)Hmgu>
- 4833420G17Rik: 4833420G17Rik<em1(IMPC)Mbp>/4833420G17Rik<em1(IMPC)Mbp>
- Elp2: Elp2<em2Bjw>/Elp2<em2Bjw> PMID:33976153; Elp2<em2Bjw>/Elp2<em3Bjw> PMID:33976153
- Abhd16a: Abhd16a<tm1a(EUCOMM)Wtsi>/Abhd16a<tm1a(EUCOMM)Wtsi>
- Mllt10: Mllt10<em1(IMPC)Mbp>/Mllt10<+>
- Clcn7: Clcn7<tm1.1Aros>/Clcn7<tm1.1Aros> PMID:30865697
- Scube2: Scube2<tm1.1Rbya>/Scube2<tm1.1Rbya> PMID:25639508
- Hfe: Hfe<tm1.1Gfn>/Hfe<tm1.1Gfn> PMID:16491649
- Prepl (prolyl endopeptidase-like): Prepl<tm1.2Sagh>/Prepl<tm1.2Sagh> PMID:24586561
- Map4k5: Map4k5<tm1b(EUCOMM)Hmgu>/Map4k5<tm1b(EUCOMM)Hmgu>
- Kbtbd8: Kbtbd8<em1(IMPC)Tcp>/Kbtbd8<em1(IMPC)Tcp>
- Slc7a13: Slc7a13<tm1.1(KOMP)Vlcg>/Slc7a13<tm1.1(KOMP)Vlcg>
- Tsnax: Tsnax<em1(IMPC)Mbp>/Tsnax<em1(IMPC)Mbp>
- Mycn: Mycn<tm1Knd>/Mycn<tm1Knd> PMID:8404543
- Unc80: Unc80<em1(IMPC)Tcp>/Unc80<+>
- Nrn1: Nrn1<tm1.2Ndiv>/Nrn1<tm1.2Ndiv> PMID:22190461
- Hnrnpa1: Hnrnpa1<tm1.1Cyf>/Hnrnpa1<tm1.1Cyf> PMID:28077597
- Cdo1: Cdo1<tm1.1Mhst>/Cdo1<tm1.1Mhst> PMID:21693692
- Cidea (cell death-inducing DNA fragmentation factor, alpha subunit-like effector A): Cidea<tm1b(EUCOMM)Hmgu>/Cidea<tm1b(EUCOMM)Hmgu>
- Tmem8b: Tmem8b<em1(IMPC)Tcp>/Tmem8b<+>
- Sms: Sms<tm1a(EUCOMM)Wtsi>/Y; Sms<tm1a(EUCOMM)Wtsi>/Y PMID:24652767
- Pik3ca: Pik3ca<tm1Bvan>/Pik3ca<+> PMID:16625210
- Kdm3b: Kdm3b<em1(IMPC)Tcp>/Kdm3b<+>
- Rpl38: Rpl38<Ts>/Rpl38<+> PMID:14779008
- Cyp27b1: Cyp27b1<tm1b(EUCOMM)Hmgu>/Cyp27b1<tm1b(EUCOMM)Hmgu>
- Fgfr3: Fgfr3<tm1Llm>/Fgfr3<+> PMID:19073250; Fgfr3<tm1Llm>/Fgfr3<+> PMID:23200862; Fgfr3<tm1.1(FGFR3*)Ytc>/Fgfr3<tm1.1(FGFR3*)Ytc> PMID:28230213; 2 more
- Chsy1: Chsy1<em1(IMPC)Mbp>/Chsy1<em1(IMPC)Mbp>
- Gmds: Gmds<tm1a(KOMP)Wtsi>/Gmds<tm1a(KOMP)Wtsi>
- Tmem68: Tmem68<tm1a(EUCOMM)Wtsi>/Tmem68<tm1a(EUCOMM)Wtsi> PMID:37648867
- Mbd6: Mbd6<tm1.1(KOMP)Vlcg>/Mbd6<+>
- St14: St14<tm1Bug>/St14<tm1Bug> PMID:12032844
- Sbf1: Sbf1<em1(IMPC)Mbp>/Sbf1<em1(IMPC)Mbp>
- G6pc3: G6pc3<tm1Rmob>/G6pc3<tm1Rmob> PMID:17023421
- Papss2: Papss2<bm>/Papss2<bm> PMID:5713631
- Tet1: Tet1<tuft>/Tet1<tuft> PMID:26989192
- Slc38a10: Slc38a10<tm1a(EUCOMM)Wtsi>/Slc38a10<tm1a(EUCOMM)Wtsi>; Slc38a10<tm1a(EUCOMM)Wtsi>/Slc38a10<tm1a(EUCOMM)Wtsi> PMID:24652767
- Stra6: Stra6<Gt(OST353837)Lex>/Stra6<Gt(OST353837)Lex>
- Igf1: Igf1<tm1.1Dlr>/Igf1<tm1.1Dlr> PMID:10537147
- Fndc3a: Fndc3a<em1(IMPC)Tcp>/Fndc3a<em1(IMPC)Tcp>
- Setd3: Setd3<tm1.1(NCOM)Mfgc>/Setd3<tm1.1(NCOM)Mfgc>
- Cxcr1: Cxcr1<tm1a(EUCOMM)Wtsi>/Cxcr1<tm1a(EUCOMM)Wtsi>
- Psen1: Psen1<tm1Shn>/Psen1<tm1Shn> PMID:9160754
- Camsap3: Camsap3<tm1a(EUCOMM)Wtsi>/Camsap3<tm1a(EUCOMM)Wtsi>
- Smpd3: Smpd3<fro>/Smpd3<fro> PMID:8456819
- Ppp5c: Ppp5c<tm1a(EUCOMM)Wtsi>/Ppp5c<tm1a(EUCOMM)Wtsi>; Ppp5c<tm1a(EUCOMM)Wtsi>/Ppp5c<tm1a(EUCOMM)Wtsi> PMID:24652767
- Ppargc1a: Ppargc1a<tm1Aztc>/Ppargc1a<+>
- Cdh11 (cadherin 11): Cdh11<em1(IMPC)Mbp>/Cdh11<em1(IMPC)Mbp>
- Pals2: Pals2<em1(IMPC)Rbrc>/Pals2<em1(IMPC)Rbrc>
- Ube3c: Ube3c<tm1b(EUCOMM)Hmgu>/Ube3c<tm1b(EUCOMM)Hmgu>
- Ghrhr: Ghrhr<tm1.1(KOMP)Vlcg>/Ghrhr<tm1.1(KOMP)Vlcg>
- Pappa: Pappa<tm1Cac>/Pappa<tm1Cac> PMID:14973274
- Grik3: Grik3<em1(IMPC)Mbp>/Grik3<em1(IMPC)Mbp>
- Sos1 (SOS Ras/Rac guanine nucleotide exchange factor 1): Sos1<tm1.2Rak>/Sos1<tm1.2Rak> PMID:21041952; Sos1<tm1.2Rak>/Sos1<+> PMID:21041952
- Bptf: Bptf<em1(IMPC)Bay>/Bptf<+>
- Sptan1: Sptan1<em1(IMPC)Mbp>/Sptan1<+>
- skax30: skax30/skax30
- Enam: Enam<abte>/Enam<+> PMID:22813216; Enam<Abte2>/Enam<+> PMID:22813216
- Dusp16: Dusp16<em1(IMPC)Tcp>/Dusp16<em1(IMPC)Tcp>
- Pole4: Pole4<tm1(KOMP)Vlcg>/Pole4<tm1(KOMP)Vlcg> PMID:29754823
- Daam2: Daam2<tm1a(KOMP)Wtsi>/Daam2<tm1a(KOMP)Wtsi>
- Slc38a3: Slc38a3<em1(IMPC)Bay>/Slc38a3<+>
- Nsun2: Nsun2<tm1a(EUCOMM)Wtsi>/Nsun2<tm1a(EUCOMM)Wtsi> PMID:24652767
- Akt2: Akt2<tm1Rsg>/Akt2<tm1Rsg> PMID:12843127
- Dusp8: Dusp8<em1(IMPC)Mbp>/Dusp8<em1(IMPC)Mbp>
- Phkg1: Phkg1<tm1.1(KOMP)Vlcg>/Phkg1<tm1.1(KOMP)Vlcg>
- Mc3r (melanocortin 3 receptor): Mc3r<tm1Lvp>/Mc3r<tm1Lvp> PMID:10973258; Mc3r<em1(IMPC)Mbp>/Mc3r<em1(IMPC)Mbp>
- Sox4: Sox4<em1(IMPC)Mbp>/Sox4<+>
- Plin4: Plin4<tm1.1(KOMP)Wtsi>/Plin4<tm1.1(KOMP)Wtsi>
- Pdzd8: Pdzd8<tm1b(EUCOMM)Wtsi>/Pdzd8<tm1b(EUCOMM)Wtsi> PMID:35227461
- Prkg2: Prkg2<tm1Pfe>/Prkg2<tm1Pfe> PMID:8953039
- Unk: Unk<tm1a(KOMP)Wtsi>/Unk<tm1a(KOMP)Wtsi>
- Acap3: Acap3<tm1a(EUCOMM)Hmgu>/Acap3<tm1a(EUCOMM)Hmgu>
- Jsr: Jsr/Jsr<+> PMID:10051313
- Ola1: Ola1<Gt(OST312288)Lex>/Ola1<Gt(OST312288)Lex> PMID:27481995
- Col2a1: Col2a1<sedc>/Col2a1<sedc> PMID:12968670; Col2a1<tm1Prc>/Col2a1<tm1Prc> PMID:11680679; Col2a1<tm1Dshh>/Col2a1<tm1Dshh> PMID:24475193
- Cnga3: Cnga3<tm1.1(KOMP)Vlcg>/Cnga3<tm1.1(KOMP)Vlcg>
- Kl: Kl<tm1Lex>/Kl<tm1Lex>; Kl<kl>/Kl<kl> PMID:10615062
- Rnf10: Rnf10<tm1b(KOMP)Wtsi>/Rnf10<tm1b(KOMP)Wtsi>
- Cd248: Cd248<tm1.1(KOMP)Vlcg>/Cd248<tm1.1(KOMP)Vlcg>
- Spred2: Spred2<Gt(XB228)Byg>/Spred2<Gt(XB228)Byg> PMID:15946934
- Maf1: Maf1<tm1.1Lnh>/Maf1<tm1.1Lnh> PMID:25934505
- Uhrf2: Uhrf2<tm1b(EUCOMM)Wtsi>/Uhrf2<tm1b(EUCOMM)Wtsi>
- Grik5: Grik5<em1(IMPC)Mbp>/Grik5<em1(IMPC)Mbp>
- Col6a3: Col6a3<em1(IMPC)Tcp>/Col6a3<em1(IMPC)Tcp>
- Mamld1: Mamld1<tm1.1(NCOM)Mfgc>/Mamld1<tm1.1(NCOM)Mfgc>
- Phf6 (PHD finger protein 6): Phf6<em1Azbi>/Y PMID:30403997
- Stau2: Stau2<tm1a(EUCOMM)Wtsi>/Stau2<tm1a(EUCOMM)Wtsi>
- Fbn2: Fbn2<em1(IMPC)Rbrc>/Fbn2<em1(IMPC)Rbrc>
- Prmt3: Prmt3<tm1a(EUCOMM)Wtsi>/Prmt3<tm1a(EUCOMM)Wtsi> PMID:24652767
- Wnt11: Wnt11<tm1.1(KOMP)Vlcg>/Wnt11<tm1.1(KOMP)Vlcg>
- Thra: Thra<tm1Syc>/Thra<+> PMID:11734632; Thra<tm1b(EUCOMM)Wtsi>/Thra<+>
- Egr1: Egr1<tm1b(NCOM)Mfgc>/Egr1<+>
- Tnfrsf11b: Tnfrsf11b<em1(IMPC)Mbp>/Tnfrsf11b<em1(IMPC)Mbp>
- Cdk4: Cdk4<tm1b(NCOM)Mfgc>/Cdk4<+>
- Unc79: Unc79<Lwt>/Unc79<+> PMID:20714347
- Mark2: Mark2<tm1Hpw>/Mark2<tm1Hpw> PMID:17372192
- Baz2b: Baz2b<em1(IMPC)Wtsi>/Baz2b<em1(IMPC)Wtsi>
- Selenot: Selenot<em1(IMPC)Mbp>/Selenot<em1(IMPC)Mbp>
- Sugt1: Sugt1<tm1b(KOMP)Wtsi>/Sugt1<+>
- Atr (ataxia telangiectasia and Rad3 related): Atr<tm1Ofc>/Atr<tm1Ofc> PMID:19620979
- Dok7: Dok7<tm1.1(KOMP)Vlcg>/Dok7<+>
- Cul3: Cul3<tm1.1Arte>/Cul3<+> PMID:26286618
- Dnm3os: Dnm3os<tm1Tkk>/Dnm3os<tm1Tkk> PMID:18985749
- Ripply2 (ripply transcriptional repressor 2): Ripply2<tm1.1Ysa>/Ripply2<tm1.1Ysa> PMID:17360776
- Dym: Dym<Gt(GTR1.3)1Rul>/Dym<Gt(GTR1.3)1Rul> PMID:18852472; Dym<em1(IMPC)Tcp>/Dym<em1(IMPC)Tcp>
- Oxr1: Oxr1<tm1a(EUCOMM)Wtsi>/Oxr1<+>
- Lin28a: Lin28a<tm1.1Gqda>/Lin28a<tm1.1Gqda> PMID:23666760
- dup: dup/dup
- Gsk3a: Gsk3a<tm1a(EUCOMM)Wtsi>/Gsk3a<tm1a(EUCOMM)Wtsi>
- Clpp: Clpp<Gt(IST11134F10)Tigm>/Clpp<Gt(IST11134F10)Tigm> PMID:23851121; Clpp<Gt(IST13563G11)Tigm>/Clpp<Gt(IST13563G11)Tigm> PMID:23851121; Clpp<tm1a(EUCOMM)Wtsi>/Clpp<tm1a(EUCOMM)Wtsi>
- Acsl4: Acsl4<tm1a(EUCOMM)Wtsi>/Acsl4<tm1a(EUCOMM)Wtsi>; Acsl4<tm1a(EUCOMM)Wtsi>/Acsl4<+>
- Mapk8: Mapk8<tm1.1Jcbr>/Mapk8<tm1.1Jcbr> PMID:23349837
- Il2ra: Il2ra<tm1b(EUCOMM)Wtsi>/Il2ra<tm1b(EUCOMM)Wtsi>
- Dmbx1 (diencephalon/mesencephalon homeobox 1): Dmbx1<tm1Sse>/Dmbx1<tm1Sse> PMID:17873059
- Dyrk1a: Dyrk1a<tm1Mla>/Dyrk1a<+> PMID:12192061
- Ap2s1: Ap2s1<em1(IMPC)Tcp>/Ap2s1<+>
- Slc6a8: Slc6a8<tm1e(KOMP)Wtsi>/Y PMID:30013483
- Postn: Postn<tm1.1(KOMP)Vlcg>/Postn<tm1.1(KOMP)Vlcg>
- Mau2 (MAU2 sister chromatid cohesion factor): Mau2<tm1b(KOMP)Wtsi>/Mau2<+>
- Lta: Lta<tm1.1(KOMP)Vlcg>/Lta<tm1.1(KOMP)Vlcg>
- Prelp: Prelp<tm1.1(KOMP)Vlcg>/Prelp<tm1.1(KOMP)Vlcg>
- Irs1: Irs1<tm3.1Mfw>/Irs1<tm3.1Mfw> PMID:20074531; Irs1<tm2.1Mfw>/Irs1<tm2.1Mfw> PMID:20074531
- Htr6: Htr6<tm1Lex>/Htr6<tm1Lex>
- Bnip3l (BCL2/adenovirus E1B interacting protein 3-like): Bnip3l<tm1.1Gwd>/Bnip3l<tm1.1Gwd> PMID:17420462
- Dgki: Dgki<em1(IMPC)Wtsi>/Dgki<em1(IMPC)Wtsi>
- Sirt6: Sirt6<tm1Fwa>/Sirt6<tm1Fwa> PMID:26629408
- Aspa: Aspa<tm1Mata>/Aspa<tm1Mata> PMID:14572139
- Pmm2: Pmm2<tm1.1Cknr>/Pmm2<tm2.1Cknr> PMID:22157680
- Pdcd6ip: Pdcd6ip<em1(IMPC)Mbp>/Pdcd6ip<em1(IMPC)Mbp>
- srt: srt/srt PMID:11818962
- Plcb1 (phospholipase C, beta 1): Plcb1<Tg(LGB)56Mbal>/Plcb1<Tg(LGB)56Mbal> PMID:15474310
- Csnk1g3: Csnk1g3<tm1a(EUCOMM)Wtsi>/Csnk1g3<tm1a(EUCOMM)Wtsi>
- Dll3: Dll3<pu>/Dll3<pu>; Dll3<tm1Rbe>/Dll3<tm1Rbe> PMID:11923214; Dll3<oma>/Dll3<oma> PMID:15153675; 3 more
- Csnk2a1: Csnk2a1<tm1Dcs>/Csnk2a1<tm1Dcs> PMID:17954558
- Ubb: Ubb<tm1Rrk>/Ubb<tm1Rrk> PMID:18299572
- Phrf1: Phrf1<em1(IMPC)Tcp>/Phrf1<em1(IMPC)Tcp>
- Bpifb6: Bpifb6<em1(IMPC)J>/Bpifb6<em1(IMPC)J>
- Atf4: Atf4<tm1Tow>/Atf4<tm1Tow> PMID:11806972
- Sertad3: Sertad3<em1(IMPC)Tcp>/Sertad3<em1(IMPC)Tcp>
- Clic5: Clic5<jbg>/Clic5<jbg> PMID:20357015
- Myo6: Myo6<em1(IMPC)Tcp>/Myo6<em1(IMPC)Tcp>
- Peli1 (pellino 1): Peli1<tm1b(EUCOMM)Wtsi>/Peli1<tm1b(EUCOMM)Wtsi>
- G2e3: G2e3<em1(IMPC)Tcp>/G2e3<em1(IMPC)Tcp>
- Saxo1 (stabilizer of axonemal microtubules 1): Saxo1<tm1b(EUCOMM)Hmgu>/Saxo1<tm1b(EUCOMM)Hmgu>
- Cbarp: Cbarp<tm2e.1(EUCOMM)Hmgu>/Cbarp<tm2e.1(EUCOMM)Hmgu>
- Tut4: Tut4<tm1a(KOMP)Wtsi>/Tut4<tm1a(KOMP)Wtsi>
- Hhatl: Hhatl<em1(IMPC)Mbp>/Hhatl<em1(IMPC)Mbp>
- Tnik: Tnik<tm3a(EUCOMM)Wtsi>/Tnik<tm3a(EUCOMM)Wtsi>
- Rreb1 (ras responsive element binding protein 1): Rreb1<em1Rtpl>/Rreb1<+> PMID:32938917
- Masp1: Masp1<tm1.1(KOMP)Vlcg>/Masp1<tm1.1(KOMP)Vlcg>
- Immp2l: Immp2l<em1(IMPC)Bay>/Immp2l<em1(IMPC)Bay>
- Dmp1: Dmp1<tm1.1(KOMP)Vlcg>/Dmp1<tm1.1(KOMP)Vlcg>
- Npr2: Npr2<tm1Gar>/Npr2<+> PMID:15572448; Npr2<slw>/Npr2<slw> PMID:17728275; Npr2<pwe>/Npr2<pwe> PMID:23065701
- Nppc (natriuretic peptide type C): Nppc<tm1Yog>/Nppc<tm1Yog> PMID:11259675; Nppc<lbab>/Nppc<lbab> PMID:17439653
- Pias2: Pias2<tm1a(KOMP)Wtsi>/Pias2<tm1a(KOMP)Wtsi>
- Pax6 (paired box 6): Pax6<Sey-Dey>/Pax6<+>; Pax6<em1(IMPC)Mbp>/Pax6<+>
- Lztr1: Lztr1<em2Tumg>/Lztr1<+> PMID:39352760
- Slc29a1: Slc29a1<tm2b(NCOM)Mfgc>/Slc29a1<tm2b(NCOM)Mfgc>
- Asic3: Asic3<em1(IMPC)Mbp>/Asic3<em1(IMPC)Mbp>
- Zfp91: Zfp91<em1(IMPC)Tcp>/Zfp91<+>
- Phf20l1: Phf20l1<em1(IMPC)Tcp>/Phf20l1<em1(IMPC)Tcp>
- Gpx1: Gpx1<tm1.1(KOMP)Vlcg>/Gpx1<tm1.1(KOMP)Vlcg>
- Grk5: Grk5<tm1b(KOMP)Mbp>/Grk5<tm1b(KOMP)Mbp>
- Nxn: Nxn<em1(IMPC)Mbp>/Nxn<+>
- Tmprss15: Tmprss15<tm1a(KOMP)Wtsi>/Tmprss15<tm1a(KOMP)Wtsi>
- Tph2: Tph2<tm1Lex>/Tph2<tm1Lex> PMID:18923670
- Thsd7b: Thsd7b<em1(IMPC)Kmpc>/Thsd7b<em1(IMPC)Kmpc>
- Dlg1: Dlg1<tm1Taki>/Dlg1<tm1Taki> PMID:17435047
- Hmbs: Hmbs<tm1.1Rjde>/Hmbs<tm1.1Rjde> PMID:30615115
- Nup133: Nup133<mermaid>/Nup133<mermaid> PMID:18539113
- Poc1a: Poc1a<cha>/Poc1a<cha> PMID:15177549
- Bmp6: Bmp6<tm1Lex>/Bmp6<tm1Lex>
- Cxcl14: Cxcl14<tm1Tha>/Cxcl14<tm1Tha> PMID:17724031
- Nfxl1: Nfxl1<tm1a(EUCOMM)Wtsi>/Nfxl1<tm1a(EUCOMM)Wtsi>
- Fbxo38: Fbxo38<em1Crmk>/Fbxo38<em1Crmk> PMID:35769260
- Fam163a: Fam163a<tm2b(KOMP)Wtsi>/Fam163a<tm2b(KOMP)Wtsi>
- Ppp2r2a: Ppp2r2a<tm1b(KOMP)Wtsi>/Ppp2r2a<+>
- Fbxl19: Fbxl19<tm1.2Hko>/Fbxl19<tm1.2Hko> PMID:29809150
- Penk: Penk<tm1(KOMP)Mbp>/Penk<tm1(KOMP)Mbp>
- Igf2bp2 (insulin-like growth factor 2 mRNA binding protein 2): Igf2bp2<tm1Mini>/Igf2bp2<tm1Mini> PMID:25863250
- Traf4: Traf4<tm1Mrio>/Traf4<tm1Mrio> PMID:11943846
- Fgf23: Fgf23<tm1Sliu>/Fgf23<tm1Sliu> PMID:16449303
- Gnptab: Gnptab<Gt(OST97730)Lex>/Gnptab<Gt(OST97730)Lex> PMID:17962477; Gnptab<tm1Dkji>/Gnptab<tm1Dkji> PMID:26857995
- Inpp1: Inpp1<tm1a(KOMP)Wtsi>/Inpp1<tm1a(KOMP)Wtsi>
- Gnaz: Gnaz<tm1.1(KOMP)Vlcg>/Gnaz<+>
- Pnpla8: Pnpla8<tm1Rigr>/Pnpla8<tm1Rigr> PMID:17923475
- Rp9: Rp9<tm1b(EUCOMM)Wtsi>/Rp9<tm1b(EUCOMM)Wtsi>
- Thrb: Thrb<tm1.1Syc>/Thrb<tm1.1Syc> PMID:12677005
- Lgmn: Lgmn<tm1b(NCOM)Mfgc>/Lgmn<tm1b(NCOM)Mfgc>
- Mplkip (M-phase specific PLK1 intereacting protein): Mplkip<tm1.1(KOMP)Vlcg>/Mplkip<tm1.1(KOMP)Vlcg>
- Plvap: Plvap<tm1.2Rvst>/Plvap<tm1.2Rvst> PMID:23237953
- Sparc: Sparc<tm1a(EUCOMM)Wtsi>/Sparc<tm1a(EUCOMM)Wtsi>
- Plxna4: Plxna4<em1(IMPC)Mbp>/Plxna4<em1(IMPC)Mbp>
- Msto1: Msto1<em1(IMPC)Tcp>/Msto1<+>
- Gusb: Gusb<mps>/Gusb<mps>
- Zfp469: Zfp469<em1(IMPC)Mbp>/Zfp469<em1(IMPC)Mbp>
- Usp1: Usp1<tm1b(KOMP)Wtsi>/Usp1<tm1b(KOMP)Wtsi>
- Arid1b: Arid1b<em1Hzhu>/Arid1b<+> PMID:28695822
- Rhobtb3: Rhobtb3<tm1a(KOMP)Wtsi>/Rhobtb3<tm1a(KOMP)Wtsi>; Rhobtb3<tm1a(KOMP)Wtsi>/Rhobtb3<tm1a(KOMP)Wtsi> PMID:24652767
- Mmd: Mmd<em1(IMPC)Hmgu>/Mmd<em1(IMPC)Hmgu>
- Prkar1a: Prkar1a<tm1.1Geno>/Prkar1a<+> PMID:27589370
- Vipr2: Vipr2<tm1Hmh>/Vipr2<tm1Hmh> PMID:12239111
- Nek1: Nek1<kat>/Nek1<kat> PMID:9070925; Nek1<kat>/Nek1<kat> PMID:10589692; Nek1<kat-2J>/Nek1<kat-2J> PMID:10589692; 1 more
- Ank: Ank<tm1.1Ejr>/Ank<tm1.1Ejr> PMID:19257826
- Gper1: Gper1<tm1.1Lmlf>/Gper1<tm1.1Lmlf> PMID:18845638
- Bgn: Bgn<tm1.1(KOMP)Vlcg>/Bgn<tm1.1(KOMP)Vlcg>
- Pde5a: Pde5a<em1(IMPC)Mbp>/Pde5a<+>
- Arl4d: Arl4d<tm1a(EUCOMM)Wtsi>/Arl4d<tm1a(EUCOMM)Wtsi>
- Ogt: Ogt<em1Dvaa>/Y PMID:38566589
- Ppia: Ppia<em1(IMPC)Mbp>/Ppia<em1(IMPC)Mbp>
- Prcp: Prcp<Gt(KST302)Byg>/Prcp<Gt(KST302)Byg> PMID:19620781
- Ctbp1: Ctbp1<em1(IMPC)Bay>/Ctbp1<+>
- Hdac8: Hdac8<tm1a(EUCOMM)Wtsi>/Y
- Prickle1: Prickle1<tm1Asw>/Prickle1<tm1Asw> PMID:25190059; Prickle1<tm1Asw>/Prickle1<tm1.2Asw> PMID:25190059
- Zmym4: Zmym4<em1(IMPC)Wtsi>/Zmym4<+>
- Asic4 (acid-sensing ion channel family member 4): Asic4<tm1b(KOMP)Mbp>/Asic4<tm1b(KOMP)Mbp>
- Ypel3 (yippee like 3): Ypel3<tm1.1(KOMP)Vlcg>/Ypel3<tm1.1(KOMP)Vlcg>
- Lbr: Lbr<em1(IMPC)Tcp>/Lbr<em1(IMPC)Tcp>
- Mesp2 (mesoderm posterior 2): Mesp2<tm1Ysa>/Mesp2<tm1Ysa> PMID:9242490; Mesp2<tm13.1(cre/Esr1*)Ysa>/Mesp2<tm13.1(cre/Esr1*)Ysa> PMID:21098559
- Dnase1l2: Dnase1l2<tm1(KOMP)Wtsi>/Dnase1l2<tm1(KOMP)Wtsi>; Dnase1l2<tm1.1(KOMP)Wtsi>/Dnase1l2<tm1.1(KOMP)Wtsi>
- Mpzl3: Mpzl3<tm1Tacz>/Mpzl3<tm1Tacz> PMID:23715724
- Esr1: Esr1<tm1Ksk>/Esr1<tm1Ksk> PMID:14753739
- Snph: Snph<tm1.1(KOMP)Vlcg>/Snph<tm1.1(KOMP)Vlcg>
- Ptp4a2: Ptp4a2<em1(IMPC)Tcp>/Ptp4a2<em1(IMPC)Tcp>
- Lztfl1: Lztfl1<tm1.3Zpl>/Lztfl1<tm1.3Zpl> PMID:30423168
- Glce: Glce<tm1Jpli>/Glce<tm1Jpli> PMID:12788935
- Cfl2 (cofilin 2, muscle): Cfl2<tm1.1Itl>/Cfl2<tm1.1Itl> PMID:22343409
- Pcm1 (pericentriolar material 1): Pcm1<em1(IMPC)Tcp>/Pcm1<em1(IMPC)Tcp>
- Trim56: Trim56<tm1a(EUCOMM)Wtsi>/Trim56<tm1a(EUCOMM)Wtsi>
- Ttc28: Ttc28<tm1b(EUCOMM)Hmgu>/Ttc28<tm1b(EUCOMM)Hmgu>
- Sgta: Sgta<tm1.1Drmcr>/Sgta<tm1.1Drmcr> PMID:27358191; Sgta<tm1b(KOMP)Mbp>/Sgta<tm1b(KOMP)Mbp>
- Hdgfl3: Hdgfl3<em1(IMPC)Tcp>/Hdgfl3<em1(IMPC)Tcp>
- Ubqln4: Ubqln4<em1(IMPC)Mbp>/Ubqln4<em1(IMPC)Mbp>
- Gh: Gh<tm1.1(KOMP)Vlcg>/Gh<tm1.1(KOMP)Vlcg>
- Rit1: Rit1<tm1.1Tumg>/Rit1<+> PMID:30898653
- Arid5b: Arid5b<tm1Whit>/Arid5b<tm1Whit> PMID:14651970
- Ube2j2: Ube2j2<em1(IMPC)Rbrc>/Ube2j2<em1(IMPC)Rbrc>
- Stard4: Stard4<tm1.2Bres>/Stard4<tm1.2Bres> PMID:19965609
- Creb3: Creb3<tm1.1(KOMP)Vlcg>/Creb3<+>
- Zc3h14: Zc3h14<tm1a(KOMP)Wtsi>/Zc3h14<tm1a(KOMP)Wtsi>
- Evc: Evc<tm1Jago>/Evc<tm1Jago> PMID:17660199
- P3h1: P3h1<tm1b(EUCOMM)Wtsi>/P3h1<tm1b(EUCOMM)Wtsi>
- Adamtsl2: Adamtsl2<stb>/Adamtsl2<stb> PMID:5713631
- Gatm: Gatm<tm1.1Isb>/Gatm<tm1.1Isb> PMID:23026748
- Lepr: Lepr<db>/Lepr<db> PMID:15070774; Lepr<db>/Lepr<db> PMID:12594516; Lepr<db>/Lepr<db> PMID:19015522; 1 more
- Ror2: Ror2<tm1Anec>/Ror2<tm1Anec> PMID:18353862
- Tmem248: Tmem248<tm1.1(KOMP)Vlcg>/Tmem248<tm1.1(KOMP)Vlcg>
- Dclk1: Dclk1<tm1a(EUCOMM)Wtsi>/Dclk1<tm1a(EUCOMM)Wtsi>
- Htr2c: Htr2c<tm1Knk>/Htr2c<tm1Knk> PMID:19036977; Htr2c<tm1Knk>/Y PMID:19036977; Htr2c<tm1.1Eme>/Y PMID:20394819
- Itgb1bp1: Itgb1bp1<tm1Ref>/Itgb1bp1<tm1Ref> PMID:17567669
- Dagla: Dagla<tm1a(EUCOMM)Wtsi>/Dagla<tm1a(EUCOMM)Wtsi>
- Mysm1: Mysm1<tm1a(KOMP)Wtsi>/Mysm1<tm1a(KOMP)Wtsi>
- Zfp383: Zfp383<em1(IMPC)Wtsi>/Zfp383<em1(IMPC)Wtsi>
- Duoxa2 (dual oxidase maturation factor 2): Duoxa2<tm1b(KOMP)Wtsi>/Duoxa2<tm1b(KOMP)Wtsi>
- Raf1: Raf1<tm1.1Bgn>/Raf1<+> PMID:21339642; Raf1<tm2.1Ara>/Raf1<+> PMID:22826437; Raf1<tm2.1Ara>/Raf1<tm2.1Ara> PMID:22826437
- Ndufs4: Ndufs4<tm1.1Rpa>/Ndufs4<tm1.1Rpa> PMID:20534480

Phenotype: decreased body length
decreased measure of the head and trunk (head, thorax and abdomen) in the rostral-caudal direction
Identifier: MP:0001258
Synonyms: decreased length; reduced body length; reduced length; short trunk
Parent terms: is a abnormal body length; is a decreased body size
